L-isoleucine catabolic process
Macaca mulatta, Gene Ontology annotations

The chemical reactions and pathways resulting in the breakdown of L-isoleucine.

Identifier: GO:0006550
Synonyms: isoleucine breakdown; isoleucine catabolism; isoleucine degradation
Parent terms: is a branched-chain amino acid catabolic process; is a proteinogenic amino acid catabolic process
Aspect: biological process
Evidence codes: IBA biological aspect of ancestor; IEA electronic annotation

Genes annotated directly (2):
- BCAT1 (branched chain amino acid transaminase 1): involved in, IBA; IEA
- BCAT2 (branched chain amino acid transaminase 2): involved in, IBA

Genes annotated directly: involved in, IEA (4):
ACADSB BCKDHB DBT HSD17B10
